Organism: Rattus norvegicus
Source: miEAA, GO Annotations indirect mature

microRNAs (1):
rno-miR-203a-3p

microRNA set: positive regulation of T-helper 1 cell cytokine production (GO:2000556)
